# INTELLECTUAL DEVELOPMENTAL DISORDER WITH SPEECH DELAY, DYSMORPHIC FACIES, AND T-CELL ABNORMALITIES

Organism: Rattus norvegicus
Source: Rat Genome Database disease ontology annotations
Evidence codes: ISO sequence orthology

Genes annotated directly (1):
- Bcl11b (BCL11 transcription factor B): ISO from OMIM; ISO from ClinVar PMID:25741868

Identifier: DOID:9009214
Synonyms: IDDSFTA
Parent terms: is a intellectual disability; is a primary immunodeficiency disease; is a Facies; is a Language Development Disorders
